Organism: Homo sapiens
Source: miEAA, GO Annotations indirect mature

microRNAs (207):
hsa-miR-887-5p, hsa-miR-216b-3p, hsa-miR-4273, hsa-miR-500b-3p, hsa-miR-371a-5p, hsa-miR-4635, hsa-miR-378h, hsa-miR-484, hsa-miR-3161, hsa-miR-6513-3p, hsa-miR-4747-5p, hsa-miR-660-3p, hsa-miR-4252, hsa-miR-4743-3p, hsa-miR-520d-5p, hsa-miR-744-5p, hsa-miR-6893-5p, hsa-miR-615-3p, hsa-miR-4695-5p, hsa-miR-6758-3p, hsa-miR-6891-5p, hsa-miR-5586-3p, hsa-miR-548s, hsa-miR-362-3p, hsa-miR-95-5p,
hsa-miR-2117, hsa-miR-578, hsa-miR-1237-3p, hsa-miR-1303, hsa-miR-6848-3p, hsa-miR-3663-5p, hsa-miR-200b-3p, hsa-miR-6832-5p, hsa-miR-1248, hsa-miR-588, hsa-miR-6843-3p, hsa-miR-510-5p, hsa-miR-548c-3p, hsa-miR-223-3p, hsa-miR-3690, hsa-miR-6131, hsa-miR-4697-3p, hsa-miR-6849-3p, hsa-miR-623, hsa-miR-1911-3p, hsa-miR-92b-5p, hsa-miR-197-3p, hsa-miR-1-3p, hsa-miR-640, hsa-miR-3173-3p,
hsa-miR-4786-3p, hsa-miR-20a-5p, hsa-miR-485-5p, hsa-miR-4258, hsa-miR-1193, hsa-miR-6740-3p, hsa-miR-224-5p, hsa-miR-4680-3p, hsa-miR-335-5p, hsa-miR-1234-3p, hsa-miR-6833-3p, hsa-miR-483-5p, hsa-miR-3679-3p, hsa-miR-4438, hsa-miR-371b-5p, hsa-miR-16-5p, hsa-miR-4652-3p, hsa-miR-4279, hsa-miR-3689b-3p, hsa-miR-1272, hsa-miR-766-5p, hsa-miR-6740-5p, hsa-miR-4433a-3p, hsa-miR-4254, hsa-miR-27a-3p,
hsa-miR-3682-3p, hsa-miR-3163, hsa-miR-3615, hsa-miR-6845-3p, hsa-miR-425-5p, hsa-miR-6888-3p, hsa-miR-8079, hsa-miR-6832-3p, hsa-let-7b-5p, hsa-miR-6894-3p, hsa-miR-30c-2-3p, hsa-miR-5585-3p, hsa-miR-4665-3p, hsa-miR-6514-3p, hsa-miR-3941, hsa-miR-7-5p, hsa-miR-422a, hsa-miR-378b, hsa-miR-34b-3p, hsa-miR-4768-3p, hsa-miR-3689a-3p, hsa-miR-378i, hsa-miR-429, hsa-miR-1279, hsa-miR-6780a-5p,
hsa-miR-6817-3p, hsa-miR-4768-5p, hsa-miR-378c, hsa-miR-3124-3p, hsa-let-7d-5p, hsa-miR-8080, hsa-miR-204-5p, hsa-miR-4722-5p, hsa-miR-6809-3p, hsa-miR-3123, hsa-miR-6499-3p, hsa-miR-6749-3p, hsa-miR-616-5p, hsa-miR-18a-3p, hsa-miR-200c-3p, hsa-miR-30b-3p, hsa-miR-6500-3p, hsa-miR-6884-5p, hsa-miR-372-5p, hsa-miR-27b-3p, hsa-miR-378e, hsa-miR-6766-3p, hsa-miR-3140-5p, hsa-miR-652-3p, hsa-miR-211-5p,
hsa-miR-7151-3p, hsa-miR-6821-3p, hsa-miR-143-5p, hsa-miR-7110-3p, hsa-miR-6801-5p, hsa-miR-627-3p, hsa-miR-378a-5p, hsa-miR-192-3p, hsa-miR-1273h-5p, hsa-miR-26b-5p, hsa-miR-3929, hsa-miR-92a-3p, hsa-miR-7107-5p, hsa-miR-4672, hsa-miR-4452, hsa-miR-524-5p, hsa-miR-3938, hsa-miR-30c-1-3p, hsa-miR-6895-3p, hsa-miR-765, hsa-miR-329-3p, hsa-miR-8485, hsa-let-7c-5p, hsa-miR-7156-5p, hsa-miR-5193,
hsa-miR-4755-5p, hsa-miR-5006-3p, hsa-miR-5196-5p, hsa-miR-7158-3p, hsa-miR-4755-3p, hsa-miR-2114-3p, hsa-miR-6807-5p, hsa-miR-3664-3p, hsa-miR-203b-3p, hsa-miR-378a-3p, hsa-miR-599, hsa-miR-2392, hsa-miR-4311, hsa-miR-1245a, hsa-miR-4701-5p, hsa-miR-26b-3p, hsa-miR-378f, hsa-miR-3614-5p, hsa-miR-5690, hsa-miR-580-5p, hsa-miR-7109-3p, hsa-miR-6790-3p, hsa-miR-466, hsa-miR-6808-5p, hsa-miR-4435,
hsa-miR-603, hsa-miR-6873-3p, hsa-miR-1827, hsa-miR-6868-3p, hsa-miR-216a-3p, hsa-miR-512-5p, hsa-miR-526b-5p, hsa-miR-6729-3p, hsa-miR-940, hsa-miR-193b-5p, hsa-miR-4649-3p, hsa-miR-3187-3p, hsa-miR-935, hsa-miR-6504-3p, hsa-miR-3650, hsa-miR-7108-3p, hsa-miR-545-5p, hsa-miR-373-5p, hsa-miR-6788-5p, hsa-miR-3182, hsa-miR-378d, hsa-miR-4478, hsa-miR-3120-5p, hsa-miR-205-3p, hsa-miR-6077,
hsa-miR-3689c, hsa-miR-3681-3p, hsa-miR-6779-5p, hsa-miR-1226-3p, hsa-miR-7160-5p, hsa-miR-665, hsa-miR-128-3p

microRNA set: neurotransmitter receptor transport, postsynaptic endosome to lysosome (GO:0098943)
